Roseiflexus sp. RS-1: curated Gene Ontology annotations
Source: UniProt-GOA
Evidence codes: ISS sequence or structural similarity

glycerol metabolic process (biological process, GO:0006071)
- glpK (Glycerol kinase): involved in, ISS

glycerol kinase activity (molecular function, GO:0004370)
- glpK: enables, ISS
